# cg3407 (uncharacterized protein)

Organism: Drosophila melanogaster
Source: TFLink, small- and large-scale evidence

Targets (11):
- Alg3 (ALG3, alpha-1,3- mannosyltransferase)
- CG4004 (uncharacterized protein)
- CG45428 (uncharacterized protein)
- Chchd2 (Coiled-coil-helix-coiled-coil-helix domain containing 2)
- E2f1 (E2F transcription factor 1)
- l(1)G0320 (lethal (1) G0320)
- l(2)not2
- RpS28b (Ribosomal protein S28b)
- RpS5a (Ribosomal protein S5a)
- soti (scotti)
- SoxN (SoxNeuro)
